Organism: Homo sapiens
Source: Probes & Drugs

Targets (10):
- BCDIN3D (BCDIN3 domain containing RNA methyltransferase): biochemical pActivity 4.96
- PRMT3 (protein arginine methyltransferase 3): biochemical pActivity 4.96
- PRMT1 (protein arginine methyltransferase 1): biochemical pActivity 4.82
- KMT2A (lysine methyltransferase 2A): biochemical pActivity 4.8
- EHMT1 (euchromatic histone lysine methyltransferase 1): biochemical pActivity 4.58
- SUV39H1 (SUV39H1 histone lysine methyltransferase): biochemical pActivity 5.4
- REP: biochemical pActivity 5.66; cellular pActivity 5.66
- PRMT9 (protein arginine methyltransferase 9): biochemical pActivity 4.96
- SMYD3 (SET and MYND domain containing 3): biochemical pActivity 5.1
- DOT1L (DOT1 like histone lysine methyltransferase): biochemical pActivity 5.16

Compound: '1988
